hyper methylation array
Homo sapiens, Enrichr library Enrichr Users Contributed Lists 2020

Set type: gene lists contributed by users
Resource: https://maayanlab.cloud/Enrichr

Genes (36):
- CABLES1 (Cdk5 and Abl enzyme substrate 1)
- RIN3 (Ras and Rab interactor 3)
- FGR (FGR proto-oncogene, Src family tyrosine kinase)
- GNA12 (G protein subunit alpha 12)
- KIF21B (kinesin family member 21B)
- BCOR (BCL6 corepressor)
- EIF4E3 (eukaryotic translation initiation factor 4E family member 3)
- TNS1 (tensin 1)
- FLT3 (fms related receptor tyrosine kinase 3)
- ACTA2 (actin alpha 2, smooth muscle)
- ETNK1 (ethanolamine kinase 1)
- NR4A2 (nuclear receptor subfamily 4 group A member 2)
- PLP2 (proteolipid protein 2)
- SOCS2 (suppressor of cytokine signaling 2)
- FAS (Fas cell surface death receptor)
- KCNK5 (potassium two pore domain channel subfamily K member 5)
- SLC2A6 (solute carrier family 2 member 6)
- PRKCE (protein kinase C epsilon)
- LMO2 (LIM domain only 2)
- IFFO2 (intermediate filament family orphan 2)
- TAL1 (TAL bHLH transcription factor 1, erythroid differentiation factor)
- ZNF703 (zinc finger protein 703)
- VTI1A (vesicle transport through interaction with t-SNAREs 1A)
- CD38 (CD38 molecule)
- CXXC5 (CXXC finger protein 5)
- APBB1IP (amyloid beta precursor protein binding family B member 1 interacting protein)
- DRC10 (dynein regulatory complex subunit 10)
- KAZALD1 (Kazal type serine peptidase inhibitor domain 1)
- GPRC5C (G protein-coupled receptor class C group 5 member C)
- CHSY1 (chondroitin sulfate synthase 1)
- RAB37 (RAB37, member RAS oncogene family)
- RUNX1 (RUNX family transcription factor 1)
- ZNF608 (zinc finger protein 608)
- SGK1 (serum/glucocorticoid regulated kinase 1)
- MGLL (monoglyceride lipase)
- COMMD3 (COMM domain containing 3)
